GO term: response to cold
Species: Caenorhabditis elegans
Database: Gene Ontology annotations
Description: Any process that results in a change in state or activity of a cell or an organism (in terms of movement, secretion, enzyme production, gene expression, etc.) as a result of a cold stimulus, a temperature stimulus below the optimal temperature for that organism.
Identifier: GO:0009409
Parent terms: is a response to stress; is a response to temperature stimulus
Aspect: biological process
Evidence codes: IBA biological aspect of ancestor; IDA direct assay; IMP mutant phenotype

Genes annotated directly (3):
- paqr-2 (Adiponectin receptor protein): involved in, IMP PMID:21712952
- tmem-135 (Transmembrane protein 135 homolog): acts upstream of or within, IDA PMID:21151927
- ucp-4 (UnCoupling Protein (mitochondrial substrate carrier)): involved in, IMP PMID:15893362; IBA
